splenic marginal zone lymphoma
Xenopus laevis, Alliance of Genome Resources disease annotations

A marginal zone B-cell lymphocyte located in the spleen comprised of B-cells in place of white pulp.

Identifier: DOID:0050750
Synonyms: splenic lymphoma with villous lymphocytes; splenic marginal zone B-cell lymphoma
Parent terms: is a marginal zone lymphoma; is a bone marrow cancer; is a spleen cancer
Evidence codes: IEA electronic annotation

Associated genes (1):
- cd79b.L (CD79b molecule L homeolog): marker via orthology, IEA based on CD79B (Hsa)
